# isopropylmalate transport

Organism: Aspergillus nidulans FGSC A4
Source: Gene Ontology annotations
Aspect: biological process
Evidence codes: IEA electronic annotation

The directed movement of isopropylmalate into, out of or within a cell, or between cells, by means of some agent such as a transporter or pore.

Genes annotated directly (1):
- ANIA_00066 (putative mitochondrial oxaloacetate transporter (Oac)): involved in, IEA

Identifier: GO:0034659
Parent terms: is a dicarboxylic acid transport; is a monocarboxylic acid transport; is a organic hydroxy compound transport
